KIAA1328
Homo sapiens, miEAA, miRTarBase mature

microRNAs (71):
- hsa-let-7a-5p
- hsa-let-7b-5p
- hsa-let-7c-5p
- hsa-let-7d-5p
- hsa-let-7e-5p
- hsa-let-7f-5p
- hsa-let-7g-5p
- hsa-let-7i-5p
- hsa-miR-1271-3p
- hsa-miR-1273h-5p
- hsa-miR-1288-5p
- hsa-miR-149-3p
- hsa-miR-1910-3p
- hsa-miR-202-3p
- hsa-miR-214-5p
- hsa-miR-30b-3p
- hsa-miR-30c-1-3p
- hsa-miR-30c-2-3p
- hsa-miR-3122
- hsa-miR-335-5p
- hsa-miR-3622a-3p
- hsa-miR-3622b-3p
- hsa-miR-3689a-3p
- hsa-miR-3689b-3p
- hsa-miR-3689c
- hsa-miR-3714
- hsa-miR-3913-5p
- hsa-miR-3929
- hsa-miR-4433a-3p
- hsa-miR-4458
- hsa-miR-4478
- hsa-miR-4500
- hsa-miR-450a-1-3p
- hsa-miR-4514
- hsa-miR-4692
- hsa-miR-4728-5p
- hsa-miR-4768-3p
- hsa-miR-485-5p
- hsa-miR-544b
- hsa-miR-550a-3-5p
- hsa-miR-550a-5p
- hsa-miR-5690
- hsa-miR-6511a-5p
- hsa-miR-6513-5p
- hsa-miR-6514-3p
- hsa-miR-665
- hsa-miR-6741-5p
- hsa-miR-6746-5p
- hsa-miR-6748-5p
- hsa-miR-6765-3p
- hsa-miR-6769a-5p
- hsa-miR-6769b-5p
- hsa-miR-6771-5p
- hsa-miR-6779-5p
- hsa-miR-6780a-5p
- hsa-miR-6785-5p
- hsa-miR-6788-5p
- hsa-miR-6799-5p
- hsa-miR-6808-5p
- hsa-miR-6811-3p
- hsa-miR-6883-5p
- hsa-miR-6884-5p
- hsa-miR-6888-5p
- hsa-miR-6893-5p
- hsa-miR-7106-5p
- hsa-miR-7160-5p
- hsa-miR-7162-3p
- hsa-miR-7977
- hsa-miR-887-5p
- hsa-miR-940
- hsa-miR-98-5p
